Organism: Homo sapiens
Source: Alliance of Genome Resources disease annotations
Evidence codes: IAGP association of genotype and phenotype; IEA electronic annotation

Associated genes (1):
- SERPINH1 (serpin family H member 1): implicated, IAGP | implicated via orthology, IEA based on Serpinh1 (Mmu)

Disease: osteogenesis imperfecta type 10
An osteogenesis imperfecta that has material basis in mutation in the SERPINH gene on chromosome 11q13.
Identifier: DOID:0110346
Synonyms: OI10; OI, type X; osteogenesis imperfecta type X
Parent terms: is a autosomal recessive disease; is a osteogenesis imperfecta
